Phenotype: resistance to chemicals: decreased (daunorubicin)
Species: Saccharomyces cerevisiae S288C
Database: Saccharomyces Genome Database phenotype annotations
Parent terms: is a resistance to chemicals: decreased

Genes whose perturbation gives this phenotype (133):
- AMD2 (putative amidase): null, heterozygous diploid, systematic mutation set PMID:14718172
- TUB4 (gamma-tubulin): null, heterozygous diploid, systematic mutation set PMID:14718172
- CWC27 (putative peptidylprolyl isomerase CWC27): null, heterozygous diploid, systematic mutation set PMID:14718172
- JEN1 (monocarboxylate/H+ symporter): null, heterozygous diploid, systematic mutation set PMID:14718172
- YMR193C-A: null, heterozygous diploid, systematic mutation set PMID:14718172
- TDA7 (Tda7p): null, heterozygous diploid, systematic mutation set PMID:14718172
- ERV15 (Erv15p): null, heterozygous diploid, systematic mutation set PMID:14718172
- YDJ1 (type I HSP40 co-chaperone YDJ1): null, classical genetics, 10,000 fold reduction in viability PMID:18056469
- XRS2 (Xrs2p): null, classical genetics, 1,000 fold reduction in viability PMID:18056469
- LSM6 (U4/U6-U5 snRNP complex subunit LSM6): null, heterozygous diploid, systematic mutation set PMID:14718172
- FET5 (ferroxidase FET5): null, heterozygous diploid, systematic mutation set PMID:14718172
- UBP13 (ubiquitin-specific protease UBP13): null, heterozygous diploid, systematic mutation set PMID:14718172
- YBR190W: null, heterozygous diploid, systematic mutation set PMID:14718172
- CAB5 (putative dephospho-CoA kinase): null, heterozygous diploid, systematic mutation set PMID:14718172
- PUS2 (pseudouridine synthase PUS2): null, heterozygous diploid, systematic mutation set PMID:14718172
- YKL031W: null, heterozygous diploid, systematic mutation set PMID:14718172
- RAD14 (DNA repair protein RAD14): null, heterozygous diploid, systematic mutation set PMID:14718172
- YBL062W: null, heterozygous diploid, systematic mutation set PMID:14718172
- RRN9 (Rrn9p): null, heterozygous diploid, systematic mutation set PMID:14718172
- PTM1 (Ptm1p): null, heterozygous diploid, systematic mutation set PMID:14718172
- MLO1 (Mlo1p): null, heterozygous diploid, systematic mutation set PMID:14718172
- YFT2 (Yft2p): null, heterozygous diploid, systematic mutation set PMID:14718172
- QCR9 (ubiquinol--cytochrome-c reductase subunit 9): null, heterozygous diploid, systematic mutation set PMID:14718172
- SNC2 (SNAP receptor SNC2): null, heterozygous diploid, systematic mutation set PMID:14718172
- SEC53 (phosphomannomutase SEC53): null, heterozygous diploid, systematic mutation set PMID:14718172
- CCW22 (pseudo): null, heterozygous diploid, systematic mutation set PMID:14718172
- SNF2 (SWI/SNF catalytic subunit SNF2): null, classical genetics, 1,000 fold reduction in viability PMID:18056469
- RPP2B (ribosomal protein P2 RPP2B): null, heterozygous diploid, systematic mutation set PMID:14718172
- TLD1 (triglyceride-associated lipolysis regulator TLD1): null, heterozygous diploid, systematic mutation set PMID:14718172
- YDR401W: null, heterozygous diploid, systematic mutation set PMID:14718172
- BFR2 (rRNA-processing protein BFR2): null, heterozygous diploid, systematic mutation set PMID:14718172
- ADP1 (putative ATP-dependent permease ADP1): null, heterozygous diploid, systematic mutation set PMID:14718172
- KEI1 (Kei1p): null, heterozygous diploid, systematic mutation set PMID:14718172
- VMA21 (Vma21p): null, classical genetics, 10 fold reduction in viability PMID:18056469
- MRE11 (MRX complex nuclease subunit): null, classical genetics, 1,000 fold reduction in viability PMID:18056469
- DIN7 (exodeoxyribonuclease DIN7): null, heterozygous diploid, systematic mutation set PMID:14718172
- PTA1 (RNA-processing protein PTA1): null, heterozygous diploid, systematic mutation set PMID:14718172
- RAD55 (putative DNA-dependent ATPase RAD55): null, classical genetics, 10 fold reduction in viability PMID:18056469
- OCA6 (protein-tyrosine-phosphatase): null, heterozygous diploid, systematic mutation set PMID:14718172
- RAD57 (putative DNA-dependent ATPase RAD57): null, classical genetics, 10 fold reduction in viability PMID:18056469
- GIS1 (histone demethylase GIS1): null, heterozygous diploid, systematic mutation set PMID:14718172
- NUF2 (kinetochore-associated Ndc80 complex subunit NUF2): null, heterozygous diploid, systematic mutation set PMID:14718172
- PEX17 (Pex17p): null, large-scale survey PMID:10407277
- APN2 (DNA-(apurinic or apyrimidinic site) lyase APN2): null, heterozygous diploid, systematic mutation set PMID:14718172
- RTT106 (Rtt106p): null, heterozygous diploid, systematic mutation set PMID:14718172
- TRM1 (tRNA (guanine26-N2)-dimethyltransferase): null, heterozygous diploid, systematic mutation set PMID:14718172
- MDR1 (GTPase-activating protein MDR1): null, heterozygous diploid, systematic mutation set PMID:14718172
- NEW1 (New1p): null, classical genetics, 1,000 fold reduction in viability PMID:18056469
- TYW3 (tRNA methyltransferase TYW3): null, heterozygous diploid, systematic mutation set PMID:14718172
- DST1 (transcription elongation factor DST1): null, heterozygous diploid, systematic mutation set PMID:14718172
- SRL4 (Srl4p): null, heterozygous diploid, systematic mutation set PMID:14718172
- YPL142C: null, heterozygous diploid, systematic mutation set PMID:14718172
- SIT4 (type 2A-related serine/threonine-protein phosphatase SIT4): null, classical genetics PMID:20608983
- OPI8 (Dubious open reading frame; unlikely to encode a functional protein, based on available experimental and comparative sequence data; partially overlaps verified gene DID2/YKR035W-A): null, heterozygous diploid, systematic mutation set PMID:14718172
- HSP82 (Hsp90 family chaperone HSP82): null, heterozygous diploid, systematic mutation set PMID:14718172
- YOR376W (uncharacterized protein): null, heterozygous diploid, systematic mutation set PMID:14718172
- YHL017W (uncharacterized protein): null, heterozygous diploid, systematic mutation set PMID:14718172
- CRC1 (carnitine:acyl carnitine antiporter): null, heterozygous diploid, systematic mutation set PMID:14718172
- VMA5 (H(+)-transporting V1 sector ATPase subunit C): null, heterozygous diploid, systematic mutation set PMID:14718172
- ARP8 (Arp8p): null, heterozygous diploid, systematic mutation set PMID:14718172
- FCF1 (rRNA-processing protein FCF1): null, heterozygous diploid, systematic mutation set PMID:14718172
- SMP3 (glycosylphosphatidylinositol-alpha 1,2 mannosyltransferase): null, heterozygous diploid, systematic mutation set PMID:14718172
- GIC2 (Gic2p): null, heterozygous diploid, systematic mutation set PMID:14718172
- MLH1 (mismatch repair ATPase MLH1): null, heterozygous diploid, systematic mutation set PMID:14718172
- MAC1 (Mac1p): null, classical genetics, 10 fold reduction in viability PMID:18056469
- YHR020W (proline--tRNA ligase): null, heterozygous diploid, systematic mutation set PMID:14718172
- RNT1 (ribonuclease III): null, heterozygous diploid, systematic mutation set PMID:14718172
- ZUO1 (zuotin): null, classical genetics, 1,000 fold reduction in viability PMID:18056469
- CIN2 (GTPase-activating protein CIN2): null, heterozygous diploid, systematic mutation set PMID:14718172
- HDA2 (Hda2p): null, heterozygous diploid, systematic mutation set PMID:14718172
- PIR5 (beta-1,3-glucan linked protein): null, heterozygous diploid, systematic mutation set PMID:14718172
- ASC1 (40S ribosomal protein RACK1 ASC1): null, classical genetics, 10 fold reduction in viability PMID:18056469
- KTR6 (putative mannosyltransferase): null, heterozygous diploid, systematic mutation set PMID:14718172
- RGT1 (Rgt1p): null, heterozygous diploid, systematic mutation set PMID:14718172
- MRPS28 (mitochondrial 37S ribosomal protein uS15m MRPS28): null, heterozygous diploid, systematic mutation set PMID:14718172
- CNN1 (centromere-binding protein CNN1): null, heterozygous diploid, systematic mutation set PMID:14718172
- DAD2 (Dad2p): null, heterozygous diploid, systematic mutation set PMID:14718172
- MRPL6 (mitochondrial 54S ribosomal protein uL6m MRPL6): null, classical genetics, 1,000 fold reduction in viability PMID:18056469
- YOR292C (uncharacterized protein): null, heterozygous diploid, systematic mutation set PMID:14718172
- GND1 (phosphogluconate dehydrogenase (decarboxylating) GND1): null, classical genetics, 1,000 fold reduction in viability PMID:18056469
- ATG40 (Atg40p): null, heterozygous diploid, systematic mutation set PMID:14718172
- RRN3 (rDNA-binding RNA polymerase I transcriptional factor): null, heterozygous diploid, systematic mutation set PMID:14718172
- SLD2 (Sld2p): null, heterozygous diploid, systematic mutation set PMID:14718172
- PRR1 (serine/threonine protein kinase PRR1): null, heterozygous diploid, systematic mutation set PMID:14718172
- VPH2 (Vph2p): null, classical genetics, 10 fold reduction in viability PMID:18056469
- LST7 (Lst7p): null, heterozygous diploid, systematic mutation set PMID:14718172
- NEL1 (GTPase-activating protein NEL1): null, heterozygous diploid, systematic mutation set PMID:14718172
- NAP1 (histone chaperone NAP1): null, heterozygous diploid, systematic mutation set PMID:14718172
- RPL7A (60S ribosomal protein uL30 RPL7A): null, heterozygous diploid, systematic mutation set PMID:14718172
- HOM6 (homoserine dehydrogenase): null, classical genetics, 100 fold reduction in viability PMID:18056469
- ARV1 (sterol homeostasis protein ARV1): null, heterozygous diploid, systematic mutation set PMID:14718172
- TFA2 (transcription factor TFIIE subunit TFA2): null, heterozygous diploid, systematic mutation set PMID:14718172
- CTA1 (catalase A): null, heterozygous diploid, systematic mutation set PMID:14718172
- MEI5 (Mei5p): null, heterozygous diploid, systematic mutation set PMID:14718172
- RAD6 (E2 ubiquitin-conjugating protein RAD6): null, heterozygous diploid, systematic mutation set PMID:14718172
- HFI1 (Hfi1p): null, classical genetics, 100 fold reduction in viability PMID:18056469
- SUM1 (Sum1p): null, heterozygous diploid, systematic mutation set PMID:14718172
- RAD51 (recombinase RAD51): null, classical genetics, 10 fold reduction in viability PMID:18056469
- RQC1 (Rqc1p): null, heterozygous diploid, systematic mutation set PMID:14718172
- MMS2 (E2 ubiquitin-conjugating protein MMS2): null, heterozygous diploid, systematic mutation set PMID:14718172
- RAD50 (MRX complex DNA-binding subunit): null, classical genetics, 1,000 fold reduction in viability PMID:18056469
- YBL073W: null, heterozygous diploid, systematic mutation set PMID:14718172
- VID30 (glucose-induced degradation complex subunit VID30): null, heterozygous diploid, systematic mutation set PMID:14718172
- YGR114C: null, heterozygous diploid, systematic mutation set PMID:14718172
- DPL1 (sphinganine-1-phosphate aldolase DPL1): null, heterozygous diploid, systematic mutation set PMID:14718172
- ASF1 (nucleosome assembly factor ASF1): null, classical genetics, 10,000 fold reduction in viability PMID:18056469
- SSZ1 (ribosome-associated complex protein SSZ1): null, classical genetics, 1,000 fold reduction in viability PMID:18056469
- NMD4 (Nmd4p): null, heterozygous diploid, systematic mutation set PMID:14718172
- JJJ2 (Jjj2p): null, heterozygous diploid, systematic mutation set PMID:14718172
- PSY2 (Psy2p): null, heterozygous diploid, systematic mutation set PMID:14718172
- PIN3 (Pin3p): null, heterozygous diploid, systematic mutation set PMID:14718172
- PYC2 (pyruvate carboxylase 2): null, heterozygous diploid, systematic mutation set PMID:14718172
- DSK2 (ubiquitin domain-containing protein DSK2): null, heterozygous diploid, systematic mutation set PMID:14718172
- YDR248C (gluconokinase): null, heterozygous diploid, systematic mutation set PMID:14718172
- RPS3 (40S ribosomal protein uS3 RPS3): null, heterozygous diploid, systematic mutation set PMID:14718172
- RRP15 (rRNA-processing protein RRP15): null, heterozygous diploid, systematic mutation set PMID:14718172
- YBR206W: null, heterozygous diploid, systematic mutation set PMID:14718172
- PRX1 (thioredoxin peroxidase PRX1): null, heterozygous diploid, systematic mutation set PMID:14718172
- TRP1 (phosphoribosylanthranilate isomerase TRP1): null, classical genetics, 100 fold reduction in viability PMID:18056469
- MSH6 (mismatch repair ATPase MSH6): null, heterozygous diploid, systematic mutation set PMID:14718172
- RPT1 (proteasome regulatory particle base subunit RPT1): null, heterozygous diploid, systematic mutation set PMID:14718172
- AHP1 (thioredoxin peroxidase AHP1): null, heterozygous diploid, systematic mutation set PMID:14718172
- RCE1 (CAAX prenyl protease): null, heterozygous diploid, systematic mutation set PMID:14718172
- YAR1 (Yar1p): null, heterozygous diploid, systematic mutation set PMID:14718172
- YHR078W (uncharacterized protein): null, heterozygous diploid, systematic mutation set PMID:14718172
- DYN3 (dynein light intermediate chain): null, heterozygous diploid, systematic mutation set PMID:14718172
- VMA11 (H(+)-transporting V0 sector ATPase subunit c'): null, classical genetics, 100 fold reduction in viability PMID:18056469
- PEX31 (peroxisome biogenesis protein): null, heterozygous diploid, systematic mutation set PMID:14718172
- MRX8 (translation initiation/elongation factor MRX8): null, heterozygous diploid, systematic mutation set PMID:14718172
- ERP4 (Erp4p): null, heterozygous diploid, systematic mutation set PMID:14718172
- FMP16 (Fmp16p): null, heterozygous diploid, systematic mutation set PMID:14718172
- RAD52 (recombinase RAD52): null, classical genetics, 1,000 fold reduction in viability PMID:18056469
- YOR105W (uncharacterized protein): null, heterozygous diploid, systematic mutation set PMID:14718172
